Organism: Danio rerio
Source: Alliance of Genome Resources disease annotations
Evidence codes: TAS traceable author statement

Associated genes (1):
- lats2 (large tumor suppressor kinase 2): implicated, TAS (mw87) PMID:31450674

Further genes annotated to more specific terms (20):
bglap bglapl coq6 kdm4b kita kitb lztr1 mxi1 nf1a nf1b nf2a nf2b nme2a nme2b.1 nme2b.2 smarcb1a smarcb1b tp53 vegfaa vegfab

Disease: peripheral nerve sheath neoplasm
A peripheral nervous system neoplasm that is located in the connective tissue surrounding nerves.
Identifier: DOID:3193
Synonyms: neoplasm of the nerve sheath; nerve sheath tumour
Parent terms: is a peripheral nervous system neoplasm; is a Nerve Sheath Neoplasms
Child terms with annotated genes: malignant peripheral nerve sheath tumor (2); neurofibroma (18)
